Tonsil-L2-NBC/OA First Step Activation
Homo sapiens, Enrichr library Azimuth 2023

Set type: marker genes of a cell type
Resource: https://azimuth.hubmapconsortium.org/

Genes (9):
- ST6GALNAC3 (ST6 N-acetylgalactosaminide alpha-2,6-sialyltransferase 3)
- SMAP2 (small ArfGAP2)
- CNR2 (cannabinoid receptor 2)
- VAV3 (vav guanine nucleotide exchange factor 3)
- PDE4B (phosphodiesterase 4B)
- DPYD (dihydropyrimidine dehydrogenase)
- LINC02785 (long intergenic non-protein coding RNA 2785)
- EIF4G3 (eukaryotic translation initiation factor 4 gamma 3)
- VAV3-AS1 (VAV3 antisense RNA 1)
